establishment or maintenance of apical/basal cell polarity
Homo sapiens, Gene Ontology annotations

Any cellular process that results in the specification, formation or maintenance polarization of a cell's architecture along its apical/basal axis so that the apical and basal regions of the cell have different membrane, extracellular matrix and sub-membrane cellular components.

Identifier: GO:0035088
Parent terms: is a establishment or maintenance of bipolar cell polarity
Child terms with annotated genes: establishment of apical/basal cell polarity (13); maintenance of apical/basal cell polarity (5); establishment or maintenance of epithelial cell apical/basal polarity (32)
Aspect: biological process
Evidence codes: IBA biological aspect of ancestor; NAS non-traceable author statement

Genes annotated directly (2):
- CLIC4 (CLIC family member 4): involved in, NAS PMID:14569596
- OOEP (oocyte expressed protein): involved in, IBA

Further genes annotated to more specific terms (34):
- CDC42 (cell division cycle 42)
- DLG5 (discs large MAGUK scaffold protein 5)
- RHOA (ras homolog family member A)
- FOXJ1 (forkhead box J1)
- PATJ (PATJ crumbs cell polarity complex component)
- PARD3B (par-3 family cell polarity regulator beta)
- LLGL2 (LLGL scribble cell polarity complex component 2)
- PRKCI (protein kinase C iota)
- MSN (moesin)
- CAMSAP3 (calmodulin regulated spectrin associated protein family member 3)
- MTCL1 (microtubule crosslinking factor 1)
- PDCD6IP (programmed cell death 6 interacting protein)
- CRB3 (crumbs cell polarity complex component 3)
- MARK2 (microtubule affinity regulating kinase 2)
- DLG4 (discs large MAGUK scaffold protein 4)
- PALS1 (protein associated with LIN7 1, MAGUK p55 family member)
- LRRC7 (leucine rich repeat containing 7)
- CRB1 (crumbs cell polarity complex component 1)
- WDR1 (WD repeat domain 1)
- DLG3 (discs large MAGUK scaffold protein 3)
- OPHN1 (oligophrenin 1)
- NHERF1 (NHERF family PDZ scaffold protein 1)
- DLG2 (discs large MAGUK scaffold protein 2)
- PARD6A (par-6 family cell polarity regulator alpha)
- SCRIB (scribble planar cell polarity protein)
- SH3BP1 (SH3 domain binding protein 1)
- CRB2 (crumbs cell polarity complex component 2)
- FSCN1 (fascin actin-bundling protein 1)
- LLGL1 (LLGL scribble cell polarity complex component 1)
- MYO9A (myosin IXA)
- DLG1 (discs large MAGUK scaffold protein 1)
- ANK1 (ankyrin 1)
- SYNE4 (spectrin repeat containing nuclear envelope family member 4)
- PARD3 (par-3 family cell polarity regulator)
